GO term: regulation of skeletal muscle satellite cell proliferation
Species: Bos taurus
Database: Gene Ontology annotations
Description: Any process that modulates the frequency, rate or extent of skeletal muscle satellite cell proliferation.
Identifier: GO:0014842
Parent terms: is a regulation of skeletal muscle cell proliferation
Regulates: regulates skeletal muscle satellite cell proliferation
Child terms with annotated genes: growth factor dependent regulation of skeletal muscle satellite cell proliferation (1); negative regulation of skeletal muscle satellite cell proliferation (2)
Aspect: biological process
Evidence codes: IEA electronic annotation; ISS sequence or structural similarity

Genes annotated directly (1):
- MYOG (myogenin): involved in, ISS; IEA

Genes annotated directly: involved in, IEA (4):
- ANGPT1 (angiopoietin 1)
- CFLAR (CASP8 and FADD like apoptosis regulator)
- PPARD (peroxisome proliferator activated receptor delta)
- SIX1 (SIX homeobox 1)

Further genes annotated to more specific terms (3):
- FGF2 (fibroblast growth factor 2)
- SIX5 (SIX homeobox 5)
- EPHB1 (EPH receptor B1)
